Organism: Homo sapiens
Source: DisGeNET, curated associations
Class: Neoplastic Process

Associated genes (24):
- TP53 (tumor protein p53): score 0.56; CTD; 1 papers
- ERBB2 (erb-b2 receptor tyrosine kinase 2): score 0.39; CTD; 1 papers
- EGFR (epidermal growth factor receptor): score 0.36; CTD; 1 papers
- KRAS (KRas proto-oncogene, GTPase): score 0.34; CTD; 2 papers
- IDH1 (isocitrate dehydrogenase (NADP(+)) 1): score 0.33; CTD; 1 papers
- SMAD4 (SMAD family member 4): score 0.33; CTD; 1 papers
- FGFR2 (fibroblast growth factor receptor 2): score 0.31; CTD; 1 papers
- IDH2 (isocitrate dehydrogenase (NADP(+)) 2): score 0.31; CTD; 1 papers
- IL6 (interleukin 6): score 0.31; CTD; 1 papers
- PTEN (phosphatase and tensin homolog): score 0.31; CTD; 1 papers
- BAP1 (BRCA1 associated deubiquitinase 1): score 0.31; CTD; 2 papers
- GNAS (GNAS complex locus): score 0.30; CTD; 1 papers
- NOS2 (nitric oxide synthase 2): score 0.30; CTD; 1 papers
- PEG3 (paternally expressed 3): score 0.30; CTD; 1 papers
- PRKACA (protein kinase cAMP-activated catalytic subunit alpha): score 0.30; CTD; 1 papers
- PRKACB (protein kinase cAMP-activated catalytic subunit beta): score 0.30; CTD; 1 papers
- PTGS2 (prostaglandin-endoperoxide synthase 2): score 0.30; CTD; 1 papers
- ROBO2 (roundabout guidance receptor 2): score 0.30; CTD; 1 papers
- SLC5A5 (solute carrier family 5 member 5): score 0.30; CTD; 1 papers
- ARID1A (AT-rich interaction domain 1A): score 0.30; CTD; 1 papers
- MSLN (mesothelin): score 0.30; CTD; 1 papers
- RNF43 (ring finger protein 43): score 0.30; CTD; 1 papers
- PBRM1 (polybromo 1): score 0.30; CTD; 1 papers
- KMT2C (lysine methyltransferase 2C): score 0.30; CTD; 1 papers

Disease: Extrahepatic Cholangiocarcinoma
UMLS: C3805278
